innate thermotolerance: decreased (part 3 of 4)
Saccharomyces cerevisiae S288C, Saccharomyces Genome Database phenotype annotations

The natural or innate ability of a cell to survive a period of exposure to an acute heat shock without pretreatment.

Genes whose perturbation gives this phenotype, continued:
- YCK3: null, homozygous diploid, systematic mutation set, stationary phase | heat shock (50°C), sensitivity scale of -1 (least) to -4 (most) sensitive: -1 PMID:24142923
- SFI1: overexpression, classical genetics, heat shock (50°C) PMID:10455233
- BUD19: null, homozygous diploid, systematic mutation set, exponential phase | heat shock (50°C), sensitivity scale of -1 (least) to -4 (most) sensitive: -3 PMID:24142923
- PGM2: null, homozygous diploid, systematic mutation set, exponential phase | heat shock (50°C), sensitivity scale of -1 (least) to -4 (most) sensitive: -1 PMID:24142923
- CHO1: null, homozygous diploid, systematic mutation set, stationary phase | heat shock (50°C), sensitivity scale of -1 (least) to -4 (most) sensitive: -3 PMID:24142923
- YGR114C: null, heterozygous diploid, systematic mutation set, stationary phase | heat shock (50°C), sensitivity scale of -1 (least) to -4 (most) sensitive: -4; overlaps 5' end of the essential gene SP PMID:24142923
- GPA2 (guanine nucleotide-binding protein subunit alpha): activation, classical genetics, heat shock (50°C), 60-fold decrease in survival relative to wt PMID:9524122
- NUS1: null, heterozygous diploid, systematic mutation set, exponential phase | heat shock (50°C), sensitivity scale of -1 (least) to -4 (most) sensitive: -4 PMID:24142923; null, heterozygous diploid, systematic mutation set, stationary phase | heat shock (50°C), sensitivity scale of -1 (least) to -4 (most) sensitive: -4 PMID:24142923
- YGR022C: null, systematic mutation set, heat shock (50°C), acquired thermotolerance is unaffected PMID:24167267
- MRPL28: null, homozygous diploid, systematic mutation set, stationary phase | heat shock (50°C), sensitivity scale of -1 (least) to -4 (most) sensitive: -1 PMID:24142923
- RPD3: null, classical genetics, heat shock, 60 °C, 16 min PMID:11306585
- YML090W: null, homozygous diploid, systematic mutation set, exponential phase | heat shock (50°C), sensitivity scale of -1 (least) to -4 (most) sensitive: -1 PMID:24142923
- MRPS8 (mitochondrial 37S ribosomal protein uS8m MRPS8): null, homozygous diploid, systematic mutation set, exponential phase | heat shock (50°C), sensitivity scale of -1 (least) to -4 (most) sensitive: -1 PMID:24142923
- SEC22 (SNAP receptor SEC22): null, homozygous diploid, systematic mutation set, exponential phase | heat shock (50°C), sensitivity scale of -1 (least) to -4 (most) sensitive: -2 PMID:24142923; null, homozygous diploid, systematic mutation set, stationary phase | heat shock (50°C), sensitivity scale of -1 (least) to -4 (most) sensitive: -3 PMID:24142923
- BRO1: null, homozygous diploid, systematic mutation set, stationary phase | heat shock (50°C), sensitivity scale of -1 (least) to -4 (most) sensitive: -3 PMID:24142923
- NGG1: null, homozygous diploid, systematic mutation set, exponential phase | heat shock (50°C), sensitivity scale of -1 (least) to -4 (most) sensitive: -4 PMID:24142923
- KAR2: null, homozygous diploid, systematic mutation set, exponential phase | heat shock (50°C), sensitivity scale of -1 (least) to -4 (most) sensitive: -1 PMID:24142923; null, homozygous diploid, systematic mutation set, stationary phase | heat shock (50°C), sensitivity scale of -1 (least) to -4 (most) sensitive: -3 PMID:24142923
- YPR012W: null, systematic mutation set, heat shock (50°C), acquired thermotolerance is unaffected PMID:24167267
- ERI1: null, homozygous diploid, heat shock (50°C) PMID:12832483
- PIF1: null, homozygous diploid, systematic mutation set, exponential phase | heat shock (50°C), sensitivity scale of -1 (least) to -4 (most) sensitive: -1 PMID:24142923; null, homozygous diploid, systematic mutation set, stationary phase | heat shock (50°C), sensitivity scale of -1 (least) to -4 (most) sensitive: -3 PMID:24142923
- GPR1: null, classical genetics, heat shock (55°C) PMID:23167605
- SNP1: null, heterozygous diploid, systematic mutation set, exponential phase | heat shock (50°C), sensitivity scale of -1 (least) to -4 (most) sensitive: -1 PMID:24142923
- RCI37: null, homozygous diploid, systematic mutation set, exponential phase | heat shock (50°C), sensitivity scale of -1 (least) to -4 (most) sensitive: -1 PMID:24142923; null, homozygous diploid, systematic mutation set, stationary phase | heat shock (50°C), sensitivity scale of -1 (least) to -4 (most) sensitive: -2 PMID:24142923
- ELA1 (elongin A): null, homozygous diploid, systematic mutation set, exponential phase | heat shock (50°C), sensitivity scale of -1 (least) to -4 (most) sensitive: -1 PMID:24142923
- YOL050C: null, homozygous diploid, systematic mutation set, exponential phase | heat shock (50°C), sensitivity scale of -1 (least) to -4 (most) sensitive: -2 PMID:24142923; null, homozygous diploid, systematic mutation set, stationary phase | heat shock (50°C), sensitivity scale of -1 (least) to -4 (most) sensitive: -2 PMID:24142923
- MSA1: null, homozygous diploid, systematic mutation set, exponential phase | heat shock (50°C), sensitivity scale of -1 (least) to -4 (most) sensitive: -3 PMID:24142923
- DIA4: null, homozygous diploid, systematic mutation set, exponential phase | heat shock (50°C), sensitivity scale of -1 (least) to -4 (most) sensitive: -3 PMID:24142923; null, homozygous diploid, systematic mutation set, stationary phase | heat shock (50°C), sensitivity scale of -1 (least) to -4 (most) sensitive: -3 PMID:24142923
- YDR433W: null, homozygous diploid, systematic mutation set, exponential phase | heat shock (50°C), sensitivity scale of -1 (least) to -4 (most) sensitive: -1 PMID:24142923; null, homozygous diploid, systematic mutation set, stationary phase | heat shock (50°C), sensitivity scale of -1 (least) to -4 (most) sensitive: -2 PMID:24142923
- YLR296W: null, systematic mutation set, heat shock (50°C), acquired thermotolerance is also reduced PMID:24167267
- RPL4A: null, systematic mutation set, heat shock (50°C), acquired thermotolerance is unaffected PMID:24167267
- IRC4 (Irc4p): null, homozygous diploid, systematic mutation set, stationary phase | heat shock (50°C), sensitivity scale of -1 (least) to -4 (most) sensitive: -1 PMID:24142923
- IRA2 (Ras GTPase activating protein IRA2): null, classical genetics, heat shock (50°C) PMID:2164637
- EFM3: null, homozygous diploid, systematic mutation set, exponential phase | heat shock (50°C), sensitivity scale of -1 (least) to -4 (most) sensitive: -3 PMID:24142923; null, homozygous diploid, systematic mutation set, stationary phase | heat shock (50°C), sensitivity scale of -1 (least) to -4 (most) sensitive: -1 PMID:24142923
- ISA2: null, homozygous diploid, systematic mutation set, stationary phase | heat shock (50°C), sensitivity scale of -1 (least) to -4 (most) sensitive: -3 PMID:24142923
- BFR2: null, homozygous diploid, systematic mutation set, exponential phase | heat shock (50°C), sensitivity scale of -1 (least) to -4 (most) sensitive: -3 PMID:24142923; null, homozygous diploid, systematic mutation set, stationary phase | heat shock (50°C), sensitivity scale of -1 (least) to -4 (most) sensitive: -2 PMID:24142923
- YDR193W: null, homozygous diploid, systematic mutation set, exponential phase | heat shock (50°C), sensitivity scale of -1 (least) to -4 (most) sensitive: -1 PMID:24142923
- HVG1: null, systematic mutation set, heat shock (50°C), acquired thermotolerance is unaffected PMID:24167267
- THI2: null, homozygous diploid, systematic mutation set, stationary phase | heat shock (50°C), sensitivity scale of -1 (least) to -4 (most) sensitive: -2 PMID:24142923
- SSN8: null, homozygous diploid, systematic mutation set, exponential phase | heat shock (50°C), sensitivity scale of -1 (least) to -4 (most) sensitive: -2 PMID:24142923; null, homozygous diploid, systematic mutation set, stationary phase | heat shock (50°C), sensitivity scale of -1 (least) to -4 (most) sensitive: -1 PMID:24142923
- YGL235W (uncharacterized protein): null, homozygous diploid, systematic mutation set, stationary phase | heat shock (50°C), sensitivity scale of -1 (least) to -4 (most) sensitive: -1 PMID:24142923
- YNL296W: null, homozygous diploid, systematic mutation set, exponential phase | heat shock (50°C), sensitivity scale of -1 (least) to -4 (most) sensitive: -4 PMID:24142923
- MRPL16: null, homozygous diploid, systematic mutation set, exponential phase | heat shock (50°C), sensitivity scale of -1 (least) to -4 (most) sensitive: -3 PMID:24142923; null, homozygous diploid, systematic mutation set, stationary phase | heat shock (50°C), sensitivity scale of -1 (least) to -4 (most) sensitive: -3 PMID:24142923
- HSP33: null, classical genetics, heat shock (50°C) PMID:24706893
- FMC1: null, homozygous diploid, systematic mutation set, exponential phase | heat shock (50°C), sensitivity scale of -1 (least) to -4 (most) sensitive: -2 PMID:24142923
- VHS3 (phosphopantothenoylcysteine decarboxylase complex subunit VHS3): null, homozygous diploid, systematic mutation set, exponential phase | heat shock (50°C), sensitivity scale of -1 (least) to -4 (most) sensitive: -1 PMID:24142923
- RMI1: null, homozygous diploid, systematic mutation set, exponential phase | heat shock (50°C), sensitivity scale of -1 (least) to -4 (most) sensitive: -2 PMID:24142923
- ATP7: null, homozygous diploid, systematic mutation set, exponential phase | heat shock (50°C), sensitivity scale of -1 (least) to -4 (most) sensitive: -1 PMID:24142923
- PRX1: null, classical genetics, heat shock (50°C) PMID:10821871; null, systematic mutation set, heat shock (50°C), acquired thermotolerance is unaffected PMID:24167267
- SET3: null, systematic mutation set, heat shock (50°C), acquired thermotolerance is also reduced PMID:24167267
- COQ6: null, homozygous diploid, systematic mutation set, exponential phase | heat shock (50°C), sensitivity scale of -1 (least) to -4 (most) sensitive: -1 PMID:24142923; null, homozygous diploid, systematic mutation set, stationary phase | heat shock (50°C), sensitivity scale of -1 (least) to -4 (most) sensitive: -3 PMID:24142923
- IRA1: null, classical genetics, heat shock (50°C) PMID:2164637; null, classical genetics, heat shock (50°C) PMID:12832483; null, heterozygous diploid, systematic mutation set, exponential phase | heat shock (50°C), sensitivity scale of -1 (least) to -4 (most) sensitive: -2 PMID:24142923
- YPR099C: null, homozygous diploid, systematic mutation set, exponential phase | heat shock (50°C), sensitivity scale of -1 (least) to -4 (most) sensitive: -2 PMID:24142923; null, homozygous diploid, systematic mutation set, stationary phase | heat shock (50°C), sensitivity scale of -1 (least) to -4 (most) sensitive: -3 PMID:24142923
- IMP21: null, homozygous diploid, systematic mutation set, exponential phase | heat shock (50°C), sensitivity scale of -1 (least) to -4 (most) sensitive: -1 PMID:24142923
- MRPL51: null, homozygous diploid, systematic mutation set, exponential phase | heat shock (50°C), sensitivity scale of -1 (least) to -4 (most) sensitive: -2 PMID:24142923; null, homozygous diploid, systematic mutation set, stationary phase | heat shock (50°C), sensitivity scale of -1 (least) to -4 (most) sensitive: -3 PMID:24142923
- MTL1: null, homozygous diploid, systematic mutation set, stationary phase | heat shock (50°C), sensitivity scale of -1 (least) to -4 (most) sensitive: -2 PMID:24142923
- FKS3: null, classical genetics, heat shock (55°C), mutant spores are more sensitive to heat shock than wt PMID:17158736
- SOD1: null, homozygous diploid, systematic mutation set, stationary phase | heat shock (50°C), sensitivity scale of -1 (least) to -4 (most) sensitive: -1 PMID:24142923
- SMB1: null, homozygous diploid, systematic mutation set, exponential phase | heat shock (50°C), sensitivity scale of -1 (least) to -4 (most) sensitive: -2 PMID:24142923; null, homozygous diploid, systematic mutation set, stationary phase | heat shock (50°C), sensitivity scale of -1 (least) to -4 (most) sensitive: -3 PMID:24142923
- DPB3: null, homozygous diploid, systematic mutation set, exponential phase | heat shock (50°C), sensitivity scale of -1 (least) to -4 (most) sensitive: -1 PMID:24142923
- LAS21: null, homozygous diploid, systematic mutation set, exponential phase | heat shock (50°C), sensitivity scale of -1 (least) to -4 (most) sensitive: -1 PMID:24142923
- RPL28: null, homozygous diploid, systematic mutation set, exponential phase | heat shock (50°C), sensitivity scale of -1 (least) to -4 (most) sensitive: -1 PMID:24142923; null, homozygous diploid, systematic mutation set, stationary phase | heat shock (50°C), sensitivity scale of -1 (least) to -4 (most) sensitive: -3 PMID:24142923
- TPS2: null, homozygous diploid, systematic mutation set, stationary phase | heat shock (50°C), sensitivity scale of -1 (least) to -4 (most) sensitive: -3 PMID:24142923; null, classical genetics, heat shock (50°C) PMID:24167267; null, systematic mutation set, heat shock (50°C), acquired thermotolerance is also reduced PMID:24167267
- REE1: null, homozygous diploid, systematic mutation set, stationary phase | heat shock (50°C), sensitivity scale of -1 (least) to -4 (most) sensitive: -1 PMID:24142923
- CWC27: null, systematic mutation set, heat shock (50°C), acquired thermotolerance is unaffected PMID:24167267
- RSE1: null, heterozygous diploid, systematic mutation set, stationary phase | heat shock (50°C), sensitivity scale of -1 (least) to -4 (most) sensitive: -4 PMID:24142923
- PDR18: null, classical genetics, heat shock (50°C), marked loss of viability PMID:32985771
- YBL100C: null, homozygous diploid, systematic mutation set, exponential phase | heat shock (50°C), sensitivity scale of -1 (least) to -4 (most) sensitive: -2 PMID:24142923; null, homozygous diploid, systematic mutation set, stationary phase | heat shock (50°C), sensitivity scale of -1 (least) to -4 (most) sensitive: -3 PMID:24142923
- YPL197C: null, systematic mutation set, heat shock (50°C), acquired thermotolerance is unaffected PMID:24167267
- HHF1: null, homozygous diploid, systematic mutation set, exponential phase | heat shock (50°C), sensitivity scale of -1 (least) to -4 (most) sensitive: -2 PMID:24142923
- CKB2: null, systematic mutation set, heat shock (50°C), acquired thermotolerance is unaffected PMID:24167267
- VPS33: null, homozygous diploid, systematic mutation set, stationary phase | heat shock (50°C), sensitivity scale of -1 (least) to -4 (most) sensitive: -2 PMID:24142923
- SMK1: conditional, classical genetics, elevated temperature (34°C) | heat shock (55deg C), plating efficiency of sporulated mutant cells is reduced at elevated temperature but less so than in PMID:9135146; null, classical genetics, heat shock (55deg C), plating efficiency of sporulated null mutant reduced at least 5 orders of magnitude after 40 min. of PMID:7958885
- BMH1: null, systematic mutation set, heat shock (50°C), acquired thermotolerance is unaffected PMID:24167267
- MRP2: null, homozygous diploid, systematic mutation set, stationary phase | heat shock (50°C), sensitivity scale of -1 (least) to -4 (most) sensitive: -2 PMID:24142923
- RPL22A (60S ribosomal protein eL22 RPL22A): null, homozygous diploid, systematic mutation set, exponential phase | heat shock (50°C), sensitivity scale of -1 (least) to -4 (most) sensitive: -2 PMID:24142923
- CSS2: null, homozygous diploid, systematic mutation set, stationary phase | heat shock (50°C), sensitivity scale of -1 (least) to -4 (most) sensitive: -2 PMID:24142923
- SIR2: null, classical genetics, YPD | post-diauxic | heat shock (50°C), increased sensitivity to 30 and 60 min heat shock in post-diauxic phase cells grown in glucose-compl PMID:38029141
- VPS30: null, homozygous diploid, systematic mutation set, stationary phase | heat shock (50°C), sensitivity scale of -1 (least) to -4 (most) sensitive: -1 PMID:24142923
- YCR064C: null, homozygous diploid, systematic mutation set, stationary phase | heat shock (50°C), sensitivity scale of -1 (least) to -4 (most) sensitive: -3 PMID:24142923
- PAF1: null, homozygous diploid, systematic mutation set, exponential phase | heat shock (50°C), sensitivity scale of -1 (least) to -4 (most) sensitive: -1 PMID:24142923
- RRI1: null, classical genetics, cold shock (10°C), decline in recoverability from a 15 hour cold shock PMID:32077151
- HOS2: null, systematic mutation set, heat shock (50°C), acquired thermotolerance is unaffected PMID:24167267
- MSS18: null, homozygous diploid, systematic mutation set, stationary phase | heat shock (50°C), sensitivity scale of -1 (least) to -4 (most) sensitive: -2 PMID:24142923
- PRP11 (spliceosome assembly protein PRP11): null, heterozygous diploid, systematic mutation set, exponential phase | heat shock (50°C), sensitivity scale of -1 (least) to -4 (most) sensitive: -2 PMID:24142923
- MSS1: null, homozygous diploid, systematic mutation set, stationary phase | heat shock (50°C), sensitivity scale of -1 (least) to -4 (most) sensitive: -2 PMID:24142923
- SNF8: null, homozygous diploid, systematic mutation set, stationary phase | heat shock (50°C), sensitivity scale of -1 (least) to -4 (most) sensitive: -2 PMID:24142923
- GCN2: reduction of function, classical genetics, heat shock (48°C) PMID:2277643
- DBF2: null, homozygous diploid, systematic mutation set, stationary phase | heat shock (50°C), sensitivity scale of -1 (least) to -4 (most) sensitive: -1 PMID:24142923
- PSY1 (Dubious open reading frame; unlikely to encode a functional protein, based on available experimental and comparative sequence data; not conserved in closely related Saccharomyces species; 69% of ORF overlaps the uncharacterized ORF YKL075C): null, systematic mutation set, heat shock (50°C), acquired thermotolerance is unaffected PMID:24167267
- RIP1 (ubiquinol--cytochrome-c reductase catalytic subunit RIP1): null, homozygous diploid, systematic mutation set, stationary phase | heat shock (50°C), sensitivity scale of -1 (least) to -4 (most) sensitive: -3 PMID:24142923
- YGR054W: null, homozygous diploid, systematic mutation set, stationary phase | heat shock (50°C), sensitivity scale of -1 (least) to -4 (most) sensitive: -1 PMID:24142923
- MNL2: null, systematic mutation set, heat shock (50°C), acquired thermotolerance is unaffected PMID:24167267
- SNU13 (RNA binding protein SNU13): null, heterozygous diploid, systematic mutation set, stationary phase | heat shock (50°C), sensitivity scale of -1 (least) to -4 (most) sensitive: -4 PMID:24142923
- FZO1: null, homozygous diploid, systematic mutation set, exponential phase | heat shock (50°C), sensitivity scale of -1 (least) to -4 (most) sensitive: -3 PMID:24142923
- LSM4: null, heterozygous diploid, systematic mutation set, exponential phase | heat shock (50°C), sensitivity scale of -1 (least) to -4 (most) sensitive: -1 PMID:24142923
- ULP2: null, heterozygous diploid, systematic mutation set, exponential phase | heat shock (50°C), sensitivity scale of -1 (least) to -4 (most) sensitive: -4 PMID:24142923; null, homozygous diploid, systematic mutation set, exponential phase | heat shock (50°C), sensitivity scale of -1 (least) to -4 (most) sensitive: -2 PMID:24142923
- YAP3: null, homozygous diploid, systematic mutation set, exponential phase | heat shock (50°C), sensitivity scale of -1 (least) to -4 (most) sensitive: -2 PMID:24142923
- ATP17: null, homozygous diploid, systematic mutation set, exponential phase | heat shock (50°C), sensitivity scale of -1 (least) to -4 (most) sensitive: -2 PMID:24142923; null, homozygous diploid, systematic mutation set, stationary phase | heat shock (50°C), sensitivity scale of -1 (least) to -4 (most) sensitive: -3 PMID:24142923
- NOP2: null, homozygous diploid, systematic mutation set, exponential phase | heat shock (50°C), sensitivity scale of -1 (least) to -4 (most) sensitive: -3 PMID:24142923
- PRO1: null, classical genetics, heat shock (50°C) PMID:19734662; null, homozygous diploid, systematic mutation set, exponential phase | heat shock (50°C), sensitivity scale of -1 (least) to -4 (most) sensitive: -2 PMID:24142923; null, homozygous diploid, systematic mutation set, stationary phase | heat shock (50°C), sensitivity scale of -1 (least) to -4 (most) sensitive: -2 PMID:24142923
- FAP1 (Fap1p): null, homozygous diploid, systematic mutation set, stationary phase | heat shock (50°C), sensitivity scale of -1 (least) to -4 (most) sensitive: -1 PMID:24142923
- SLA1: null, homozygous diploid, systematic mutation set, exponential phase | heat shock (50°C), sensitivity scale of -1 (least) to -4 (most) sensitive: -3 PMID:24142923; null, homozygous diploid, systematic mutation set, stationary phase | heat shock (50°C), sensitivity scale of -1 (least) to -4 (most) sensitive: -3 PMID:24142923
- IRC13: null, systematic mutation set, heat shock (50°C), acquired thermotolerance is unaffected PMID:24167267
- PRO3: null, heterozygous diploid, systematic mutation set, stationary phase | heat shock (50°C), sensitivity scale of -1 (least) to -4 (most) sensitive: -4 PMID:24142923
- TIM44: null, heterozygous diploid, systematic mutation set, exponential phase | heat shock (50°C), sensitivity scale of -1 (least) to -4 (most) sensitive: -1 PMID:24142923
- POG1: null, homozygous diploid, systematic mutation set, exponential phase | heat shock (50°C), sensitivity scale of -1 (least) to -4 (most) sensitive: -2 PMID:24142923
- LIA1: null, systematic mutation set, heat shock (50°C), acquired thermotolerance is unaffected PMID:24167267
- ALG5: null, homozygous diploid, systematic mutation set, exponential phase | heat shock (50°C), sensitivity scale of -1 (least) to -4 (most) sensitive: -1 PMID:24142923
- MRPL8: null, homozygous diploid, systematic mutation set, stationary phase | heat shock (50°C), sensitivity scale of -1 (least) to -4 (most) sensitive: -3 PMID:24142923
- CBP1 (Cbp1p): null, homozygous diploid, systematic mutation set, exponential phase | heat shock (50°C), sensitivity scale of -1 (least) to -4 (most) sensitive: -1 PMID:24142923
- BST1: null, homozygous diploid, systematic mutation set, exponential phase | heat shock (50°C), sensitivity scale of -1 (least) to -4 (most) sensitive: -2 PMID:24142923; null, homozygous diploid, systematic mutation set, stationary phase | heat shock (50°C), sensitivity scale of -1 (least) to -4 (most) sensitive: -2 PMID:24142923
- MMF1: null, heterozygous diploid, systematic mutation set, exponential phase | heat shock (50°C), sensitivity scale of -1 (least) to -4 (most) sensitive: -2 PMID:24142923
- UBP6: null, systematic mutation set, heat shock (50°C), acquired thermotolerance is unaffected PMID:24167267
- ART10: null, systematic mutation set, heat shock (50°C), acquired thermotolerance is unaffected PMID:24167267
- UME6: null, homozygous diploid, systematic mutation set, exponential phase | heat shock (50°C), sensitivity scale of -1 (least) to -4 (most) sensitive: -4 PMID:24142923
- YDC1: null, classical genetics, heat shock (50°C) PMID:10900202
- RTT109: null, homozygous diploid, systematic mutation set, exponential phase | heat shock (50°C), sensitivity scale of -1 (least) to -4 (most) sensitive: -2 PMID:24142923
- LAM4: null, classical genetics, heat shock (50°C) PMID:18629174
- RXT2: null, heterozygous diploid, systematic mutation set, exponential phase | heat shock (50°C), sensitivity scale of -1 (least) to -4 (most) sensitive: -3 PMID:24142923; null, heterozygous diploid, systematic mutation set, stationary phase | heat shock (50°C), sensitivity scale of -1 (least) to -4 (most) sensitive: -4 PMID:24142923
- CAL4: null, homozygous diploid, systematic mutation set, exponential phase | heat shock (50°C), sensitivity scale of -1 (least) to -4 (most) sensitive: -2 PMID:24142923
- COQ10: null, homozygous diploid, systematic mutation set, exponential phase | heat shock (50°C), sensitivity scale of -1 (least) to -4 (most) sensitive: -2 PMID:24142923
- ELP6: null, homozygous diploid, systematic mutation set, exponential phase | heat shock (50°C), sensitivity scale of -1 (least) to -4 (most) sensitive: -1 PMID:24142923
- CIT2: null, systematic mutation set, heat shock (50°C), acquired thermotolerance is unaffected PMID:24167267
- VPS69: null, homozygous diploid, systematic mutation set, exponential phase | heat shock (50°C), sensitivity scale of -1 (least) to -4 (most) sensitive: -2 PMID:24142923
- ACF4: null, homozygous diploid, systematic mutation set, exponential phase | heat shock (50°C), sensitivity scale of -1 (least) to -4 (most) sensitive: -1 PMID:24142923
- VMA2: null, homozygous diploid, systematic mutation set, exponential phase | heat shock (50°C), sensitivity scale of -1 (least) to -4 (most) sensitive: -4 PMID:24142923
- ERP4: null, homozygous diploid, systematic mutation set, exponential phase | heat shock (50°C), sensitivity scale of -1 (least) to -4 (most) sensitive: -3 PMID:24142923
- SPC105: null, heterozygous diploid, systematic mutation set, exponential phase | heat shock (50°C), sensitivity scale of -1 (least) to -4 (most) sensitive: -1 PMID:24142923
- RSP5: conditional, classical genetics, heat shock (50deg C) PMID:14500784
- SLM6: null, classical genetics, heat shock (50°C) PMID:18629174; null, homozygous diploid, systematic mutation set, exponential phase | heat shock (50°C), sensitivity scale of -1 (least) to -4 (most) sensitive: -2 PMID:24142923
- HEM14: null, heterozygous diploid, systematic mutation set, stationary phase | heat shock (50°C), sensitivity scale of -1 (least) to -4 (most) sensitive: -4 PMID:24142923
- RPC10: null, heterozygous diploid, systematic mutation set, exponential phase | heat shock (50°C), sensitivity scale of -1 (least) to -4 (most) sensitive: -1 PMID:24142923
- YCL007C: null, homozygous diploid, systematic mutation set, exponential phase | heat shock (50°C), sensitivity scale of -1 (least) to -4 (most) sensitive: -3 PMID:24142923
- VPS4: null, homozygous diploid, systematic mutation set, stationary phase | heat shock (50°C), sensitivity scale of -1 (least) to -4 (most) sensitive: -2 PMID:24142923
- ADE6: null, homozygous diploid, systematic mutation set, exponential phase | heat shock (50°C), sensitivity scale of -1 (least) to -4 (most) sensitive: -2 PMID:24142923
- RAS2: activation, classical genetics, heat shock (50°C), 600-fold decrease in survival relative to wt PMID:9524122; activation, classical genetics, heat shock (50°C), severe intolerance to 30 and 60 min heat shock in the absence of wt RAS2 and moderate sensitivity in PMID:1732735; activation, classical genetics, heat shock (50°C), severe intolerance to 30 and 60 min heat shock in both the presence and absence of wt RAS2 PMID:1732735; 2 more
- SLX8: null, homozygous diploid, systematic mutation set, exponential phase | heat shock (50°C), sensitivity scale of -1 (least) to -4 (most) sensitive: -1 PMID:24142923; null, homozygous diploid, systematic mutation set, stationary phase | heat shock (50°C), sensitivity scale of -1 (least) to -4 (most) sensitive: -1 PMID:24142923
- MRX15: null, homozygous diploid, systematic mutation set, stationary phase | heat shock (50°C), sensitivity scale of -1 (least) to -4 (most) sensitive: -1 PMID:24142923
- CSN9: null, classical genetics, cold shock (10°C), decline in recoverability from a 15 hour cold shock PMID:32077151
- PET9: null, homozygous diploid, systematic mutation set, exponential phase | heat shock (50°C), sensitivity scale of -1 (least) to -4 (most) sensitive: -1 PMID:24142923; null, homozygous diploid, systematic mutation set, stationary phase | heat shock (50°C), sensitivity scale of -1 (least) to -4 (most) sensitive: -2 PMID:24142923
- DEP1: null, homozygous diploid, systematic mutation set, exponential phase | heat shock (50°C), sensitivity scale of -1 (least) to -4 (most) sensitive: -1 PMID:24142923
- RPI1: null, homozygous diploid, systematic mutation set, stationary phase | heat shock (50°C), sensitivity scale of -1 (least) to -4 (most) sensitive: -1 PMID:24142923
- EMA17: null, homozygous diploid, systematic mutation set, exponential phase | heat shock (50°C), sensitivity scale of -1 (least) to -4 (most) sensitive: -1 PMID:24142923; null, homozygous diploid, systematic mutation set, stationary phase | heat shock (50°C), sensitivity scale of -1 (least) to -4 (most) sensitive: -3 PMID:24142923
